Organism: Homo sapiens
Source: Enrichr library TargetScan microRNA 2017
Set type: predicted targets of a microRNA
Resource: http://www.targetscan.org/

Genes (1826):
AAK1, AASS, ABCA5, ABCA8, ABCC9, ABHD15, ABHD2, ABT1, ABTB3, ACER3, ACIN1, ACSL4, ACTBL2, ACTRT3, ACVR1C, ACVR2A, ADAM10, ADAM20, ADAM7, ADAMTS19, ADAMTS5, ADAT1, ADAT2, ADCY6, ADCY9,
ADGRE2, ADGRE3, ADGRF2P, ADGRF3, ADH5, ADIPOQ, ADIPOR2, ADNP, ADRA2B, AEBP2, AFF1, AFF3, AFG2A, AGFG1, AGK, AGPAT3, AGPAT4, AGTR2, AHCYL1, AHCYL2, AICDA, AJUBA, AKAP5, AKR1C4, ALAS1,
ALG10B, ALG6, ALPG, AMACR, AMOTL1, AMY2B, ANGPTL1, ANKLE2, ANKRD10, ANKRD33B, ANKRD40, ANKRD50, ANO3, ANP32A, ANTXR2, AOPEP, APBB2, APH1B, APOOL, APPL1, ARF6, ARHGAP11A, ARHGAP12, ARHGAP19, ARHGAP20,
ARHGAP31, ARHGAP5, ARHGEF12, ARHGEF28, ARID1B, ARID2, ARID3A, ARID5B, ARL13B, ARL17A, ARL4C, ARL8B, ARMCX3, ARPP19, ARSG, ASB15, ASCC3, ASH1L, ASPH, ASPRV1, ASTN1, ATAD1, ATAD2B, ATF1, ATF5,
ATF6, ATG2B, ATG5, ATL3, ATMIN, ATOSA, ATP10D, ATP13A4, ATP1B2, ATP2B2, ATP2B4, ATP5MC3, ATP5MF, ATP6V0A2, ATP6V1C1, ATP7A, ATP7B, ATP8A1, ATP8B4, ATP9A, ATRN, ATXN10, B3GALNT1, B3GNT3, B4GALT6,
BACH2, BAG1, BAIAP3, BARHL2, BBIP1, BBOF1, BCAN, BCAP29, BCAT1, BCL11A, BCL2, BCL2L2, BCLAF1, BCOR, BDP1, BEND4, BHMT, BLMH, BLOC1S2, BLOC1S5, BLOC1S6, BLTP3A, BMP3, BMPR1A, BNIP3L,
BORA, BORCS8-MEF2B, BRCC3, BRF2, BTAF1, BTBD7, BTBD8, BTNL3, BTNL9, BUD13, C11orf58, C11orf87, C15orf40, C18orf63, C1GALT1, C1GALT1C1, C1orf115, C1orf141, C1orf198, C1orf21, C1orf216, C1orf56, C3orf70, C5AR2, C5orf47,
C8orf33, C9orf152, CA8, CABIN1, CABP5, CACNA1C, CACNA1D, CACNA1E, CACNB4, CADM1, CADM2, CADPS, CALB1, CALCOCO1, CALCRL, CALN1, CAMK2N1, CAMSAP1, CAND1, CAP2, CAPN14, CARD6, CASD1, CASK, CASP10,
CASP12, CASP2, CAST, CAV1, CAV2, CBFA2T2, CBLN3, CBX3, CBX5, CCDC102B, CCDC120, CCDC13, CCDC141, CCDC152, CCDC170, CCDC50, CCDC68, CCDC73, CCND1, CCNG1, CCNG2, CCNT2, CCP110, CCPG1, CCR1,
CCR2, CCSER1, CD1D, CD1E, CD2, CD40, CD55, CD59, CDC25B, CDC73, CDH5, CDH6, CDH8, CDK2, CDKL2, CDPF1, CDR2, CDY1, CDY1B, CELF1, CEMIP, CENPH, CEP128, CEP170, CEP170B,
CEP19, CEP192, CEP44, CEP63, CEP97, CETN2, CFLAR, CGNL1, CHD9, CHIC1, CHM, CHML, CHRM5, CHRNA5, CHRNE, CIAPIN1, CIP2A, CISD1, CLASP1, CLCA2, CLCC1, CLCN4, CLDN10, CLDN2, CLEC2D,
CLINT1, CLLU1, CLMN, CLRN1, CLSTN3, CLTC, CLUL1, CMTM6, CNDP1, CNGB3, CNN2, CNST, CNTD1, COG3, COG5, COL18A1, COL19A1, COL6A1, COMMD2, COPS8, COQ5, COX19, CPD, CPEB1, CPEB3,
CPED1, CPM, CPNE3, CPNE9, CPSF6, CRADD, CREB1, CREBZF, CRIPT, CRISPLD1, CRTAP, CRTC3, CRYZ, CSF2RB, CSGALNACT1, CSMD1, CSNK1G1, CSRNP3, CT47A1, CT47A10, CT47A11, CT47A2, CT47A3, CT47A4, CT47A5,
CT47A6, CT47A7, CT47A8, CT47A9, CT47B1, CTAGE1, CTDSPL, CTTNBP2NL, CUX2, CXADR, CXCL8, CXorf49, CXorf49B, CXXC4, CYB561D1, CYB5B, CYBRD1, CYCS, CYCSP5, CYFIP2, CYP1A1, CYP24A1, CYP27C1, CYP2U1, CYP4A11,
CYP7A1, CYP8B1, CYTH3, CYTH4, CYTIP, DAB2IP, DAPK2, DBT, DBX2, DCAF7, DCAF8, DCAF8L1, DCAF8L2, DCBLD2, DCDC1, DCLK1, DCLK3, DCP2, DCPH1, DCTN4, DCTN5, DCUN1D1, DCUN1D5, DCX, DDAH1,
DDHD1, DDIT4L, DDR2, DDX19A, DDX20, DDX46, DEF6, DEFB125, DEFB132, DENND11, DENND1B, DENND2B, DENND2D, DENND4A, DENND5B, DEPDC7, DESI2, DGCR8, DGKB, DGKG, DGKQ, DHFR, DHTKD1, DHX15, DHX33,
DIAPH3, DIDO1, DIO2, DIP2A, DIP2B, DIPK1A, DIS3, DISC1, DKK3, DLD, DLGAP2, DMD, DNAJC27, DNAJC3, DNAJC6, DNASE2, DNHD1, DNM3, DOK6, DPP6, DPP8, DPY19L1, DRP2, DSC1, DSCC1,
DSTYK, DTL, DTX4, DVL3, DYDC2, E2F5, E2F7, EAPP, EBF1, ECT2L, EDA, EDA2R, EDEM1, EDIL3, EDN3, EDRF1, EEIG2, EEPD1, EFCAB13, EFCAB14, EFEMP1, EFNB3, EGFL6, EGFR, EGLN1,
EGR2, EHBP1, EHD3, EHF, EHHADH, EID1, EIF1, EIF1AX, EIF2S1, EIF3A, EIF4B, EIF4E3, EIF4EBP2, ELAVL2, ELF1, ELK4, ELMOD2, ELOVL7, EMCN, EML6, EMP1, ENAH, ENO4, ENPP1, ENTPD1,
ENTPD4, ENTPD7, EOGT, EP400, EPB41, EPB41L1, EPB41L4B, EPM2A, EPM2AIP1, EPO, EPPIN, EPS15, EPYC, ERBB3, ERC1, ERCC4, EREG, ERLIN2, ERMAP, ERP27, ERV3-1, ESR1, ETV1, EXOC5, EXT2,
EXTL3, EYS, F11R, F13A1, F2R, F5, FAM120C, FAM131B, FAM149B1, FAM161B, FAM167A, FAM177A1, FAM218A, FAM221B, FAM222B, FAM3A, FAM76B, FANCF, FASLG, FASTKD2, FAXC, FBXL17, FBXL20, FBXL3, FBXO11,
FBXO22, FBXO33, FBXW2, FCMR, FCRL1, FCRL5, FGB, FGD6, FGF12, FGF2, FGL1, FHOD3, FIGN, FILIP1L, FIP1L1, FKBP5, FKBP7, FKTN, FLRT2, FLT4, FMN1, FMNL2, FN1, FNBP4, FNDC1,
FNDC7, FOS, FOXF1, FOXL2, FOXN2, FOXO1, FOXO3, FOXP3, FOXR2, FRAS1, FRG2, FRMPD4, FRRS1L, FRS2, FSTL3, FTO, FUCA2, FUNDC2, FUS, FUT4, FUT9, FXN, FYB2, FZD4, FZD8,
G2E3, G6PC2, GAB2, GABRB3, GABRG1, GADL1, GALK1, GALNT1, GALNT10, GALNT13, GALNT7, GAN, GARRE1, GAS2, GAS7, GASK1B, GATA3, GBE1, GBP4, GBP6, GCFC2, GCH1, GCNT2, GCOM1, GDAP2,
GDE1, GDF10, GEM, GEN1, GET1, GFPT1, GGA3, GID4, GIMAP1, GINS1, GJA5, GK5, GLCE, GLIPR2, GLIS3, GLRA2, GLS2, GLT1D1, GLT8D2, GM2A, GMNC, GNA12, GNAI1, GNB1, GNB4,
GNG4, GNPTAB, GNRHR, GOLGA2, GOLGA7B, GOLPH3L, GOLT1A, GOLT1B, GON7, GORAB, GPATCH8, GPBP1L1, GPD1, GPD2, GPR107, GPR153, GPR180, GPR3, GPR37, GPR83, GPX5, GPX8, GRAMD1C, GRAMD4, GRIA1,
GRIA2, GRIK1, GRIK2, GRIN2A, GRK3, GRM1, GRSF1, GSTM3, GTF2H5, GUCA1B, GUCY1A1, GUCY1B1, GXYLT1, H2AZ1, HABP2, HAND1, HAO1, HAUS6, HECA, HECTD2, HECW1, HEG1, HELZ, HEYL, HHIPL2,
HHLA2, HIF1AN, HINT3, HIPK2, HK2, HLA-DPB1, HLA-DQA1, HLA-DQA2, HLF, HMG20A, HMGCLL1, HNF1B, HNRNPDL, HNRNPH2, HOXA10, HOXD13, HPGD, HS2ST1, HS6ST1, HS6ST3, HSD17B6, HTR1D, HTR3E, IARS2, ICE1,
ICE2, IDS, IFIT5, IFNLR1, IFT140, IGF2BP1, IGF2BP2, IGFBP5, IKZF1, IL11, IL12A, IL13RA1, IL17F, IL18R1, IL1RAP, IL2RB, IL6R, INF2, ING1, IPCEF1, IQGAP2, IQSEC2, IREB2, IRF2BP2, IRF8,
IRGQ, ITGA1, ITGA2, ITGB8, ITSN1, IVNS1ABP, JMJD6, JMY, JOSD1, JPH3, JPH4, JPT1, KANK2, KANK4, KANSL1, KANSL1L, KAT6A, KAT6B, KATNAL1, KATNBL1, KCNAB3, KCNH8, KCNJ10, KCNK3, KCNN3,
KCNQ3, KCNQ5, KCNT2, KCTD1, KCTD12, KCTD16, KCTD9, KDELR3, KDM5A, KDM5C, KDM7A, KDR, KDSR, KIAA0040, KIAA0232, KIAA0319, KIAA0408, KIAA0513, KIAA1143, KIAA1549, KIF1C, KIF20A, KIF21B, KIF3A, KIF5B,
KIF5C, KIF6, KITLG, KLF17, KLHL1, KLHL12, KLHL14, KLHL15, KLHL23, KLHL24, KLHL27, KLHL3, KLHL31, KLHL40, KLHL5, KLHL6, KLRC4-KLRK1, KLRF1, KLRK1, KPNA1, KPNA4, KRABD4, KRAS, KRT40, KRTAP4-6,
KRTAP5-6, KSR2, LACC1, LAGE3, LAMC1, LAMP3, LARP4, LASP1, LATS2, LAX1, LBH, LCN10, LDLRAD2, LDLRAD4, LGALS8, LGSN, LHFPL3, LIFR, LIG4, LIMS3, LIMS4, LIN28A, LINC02693, LINC03122, LIPA,
LITAF, LIX1, LLPH, LMOD1, LNPK, LONRF2, LOXHD1, LPCAT2, LPIN3, LPO, LPP, LRP11, LRP12, LRP6, LRPPRC, LRRC1, LRRC55, LRRC58, LRRC8B, LRRN4CL, LSM1, LSM12, LTB4R, LTBP2, LTO1,
LUZP1, LXN, LYN, LYNX1, LYRM7, LYSMD3, LZTFL1, M1AP, MACF1, MAGEB6, MAGI2, MAGI3, MAL2, MALT1, MAN1A1, MAN1C1, MAP10, MAP2K1, MAP3K13, MAP3K21, MAP3K7CL, MAP4K4, MAPDA, MAPK1, MAPRE2,
MARCHF1, MARCKS, MAST4, MB21D2, MBD1, MBD4, MBL2, MBNL2, MBP, MBTPS2, MCC, MCCC2, MCM3, MCTP1, MCTS1, MCUR1, MDFIC, MECP2, MED13, MEF2B, MEF2C, MEGF10, MEGF9, MEMO1, METTL21A,
METTL8, MEX3A, MFAP3, MFSD1, MGA, MIB1, MICAL2, MID1, MID2, MIER1, MIMS1, MIMS2, MIR9-1HG, MITF, MKLN1, MLKL, MMADHC, MMP1, MMS22L, MND1, MOB3B, MOSPD2, MPIG6B, MPP7, MPRIP,
MPV17, MPV17L, MPZL1, MRPL17, MRPL19, MRPL30, MRPL42, MRPS23, MSANTD3-TMEFF1, MTCL3, MTF1, MTHFD1L, MTMR2, MTMR3, MTPAP, MTR, MTRF1L, MTRNR2L1, MTX3, MUC20, MXD3, MYH11, MYLIP, MYLK4, MYNN,
MYO18B, MYPN, MYRF, N4BP2, NAA11, NAA25, NAA30, NAA38, NAA50, NAAA, NAB1, NACC2, NADK2, NALF2, NARS1, NASP, NCAM2, NCAPH, NCBP1, NCMAP, NCOA4, NCOA7, NDC80, NDFIP1, NDFIP2,
NDP, NDRG3, NEDD4, NEDD9, NELL2, NEMP2, NEU3, NEXMIF, NFASC, NFAT5, NFE2L3, NFIB, NFIX, NFKBIA, NFX1, NHLH1, NHLH2, NIBAN1, NID1, NIPA1, NKAPD1, NKRF, NLRC3, NME5, NMRK1,
NOM1, NOTCH2, NPAT, NPTX1, NR2C2, NR3C1, NRBP2, NRG3, NRK, NRL, NRN1, NRSN1, NRXN1, NSD1, NSL1, NSUN4, NT5DC1, NT5E, NTM, NTRK2, NUCKS1, NUDT19, NUFIP1, NUFIP2, NUP58,
NUTM2G, NWD2, NYAP2, OAS3, OCRL, ODF2L, OLIG2, OLR1, ONECUT2, OPA1, OPALIN, OPCML, OPHN1, OPN1MW, OR7A5, OR7D2, OSBPL11, OSGIN2, OTUD7B, OXNAD1, OXTR, P2RY6, P4HA3, PADI2, PAG1,
PAN2, PAN3, PANK1, PANX3, PAPOLG, PAPPA, PAQR8, PARM1, PARP14, PARP8, PASD1, PATJ, PATL2, PATZ1, PAX3, PAX4, PAXBP1, PBX1, PCDH17, PCDH9, PCGF5, PCIF1, PCLO, PDE10A, PDE11A,
PDE2A, PDE4D, PDE4DIP, PDE6A, PDE7B, PDPK1, PDPN, PDPR, PDS5B, PDSS1, PDXK, PDYN, PEG3, PELI2, PEX12, PEX13, PFN1, PGCKA1, PGGT1B, PGM2, PGM2L1, PGPEP1, PGR, PHACTR2, PHACTR4,
PHAF1, PHC3, PHF14, PHF19, PHF20L1, PHF8, PHIP, PHKA1, PHLDA1, PHTF2, PI15, PI4K2A, PIGA, PIGK, PIGN, PIK3R5, PIP4K2B, PISD, PKD1L1-AS1, PKDCC, PKHD1, PKIA, PLA2G12A, PLAAT5, PLB1,
PLCXD3, PLD5, PLEKHA5, PLEKHB2, PLEKHG2, PLEKHM3, PLG, PLIN3, PLIN4, PLPP3, PLRG1, PLXNC1, PMEPA1, PMVK, PNPLA4, PNRC1, PODN, POFUT1, POGLUT3, POLDIP3, POLM, POLR2M, POMT2, POU2F1, POU4F1,
PPARA, PPARGC1A, PPFIA1, PPFIBP1, PPIE, PPM1J, PPP1CB, PPP1R11, PPP1R14C, PPP1R15B, PPP1R16B, PPP1R3B, PPP1R8, PPP2R3A, PPP3CB, PPP3R1, PPP6C, PRDM15, PRDM2, PRDX6, PRELP, PREP, PRIM2, PRIMA1, PRKAA1,
PRKAA2, PRKACB, PRKCB, PRKD3, PRKDC, PRKG2, PRLR, PRMT2, PRND, PROSER1, PRR14L, PRR18, PRR23A, PRR27, PRR5L, PRRX1, PRTG, PSD3, PSMA5, PSMC2, PTAR1, PTBP3, PTCD3, PTCHD1, PTCHD4,
PTEN, PTGER3, PTGFR, PTGFRN, PTGIS, PTP4A2, PTPDC1, PTPMT1, PTPN14, PTPN2, PTPRD, PURB, PUS7L, PVR, PXN, PYGO2, RAB11A, RAB11FIP5, RAB14, RAB39B, RAB3B, RAB3IP, RAB5B, RAB8B, RABEP1,
RABGAP1L, RABGEF1, RAD18, RAD21, RAD23B, RAD50, RALGAPA1, RANBP6, RAP2A, RAP2B, RAPGEF2, RAPGEF5, RAPGEF6, RAPH1, RASAL2, RASSF8, RAVER2, RAX, RBAK, RBBP4, RBBP5, RBBP6, RBFOX1, RBFOX2, RBM25,
RBM41, RBMS2, RCBTB1, RCC1L, RCE1, RCOR3, REEP5, RERE, REST, RETSAT, REV3L, RFC3, RFXAP, RGL2, RGS18, RGS5, RGS7BP, RHBDL3, RHOBTB1, RIMKLB, RIMOC1, RIOX2, RIPK4, RIPPLY2, RLIG1,
RMND5A, RNASEH1P1, RND2, RND3, RNF11, RNF125, RNF141, RNF150, RNF169, RNF170, RNF4, RNGTT, ROBO2, RORC, RPAP3, RPGRIP1L, RPL32, RPL36A-HNRNPH2, RPP14, RPP30, RPS23, RPS6KA2, RPS6KA6, RPS6KB1, RS1,
RSAD2, RSPO2, RTL3, RUFY3, RUNX1T1, RYBP, RYR2, S1PR1, SAA2, SALL1, SAMD12, SAMD13, SAMD4A, SAMD9, SAMD9L, SANBR, SAP30L, SARM1, SASH1, SC5D, SCARA3, SCN1A, SCN9A, SCP2, SCYL3,
SDR16C5, SEC22B, SEC23A, SEC23IP, SECISBP2L, SELENOP, SEMA3C, SEMA3D, SEMA4B, SEMA4D, SEMA5B, SEPTIN11, SEPTIN14, SEPTIN8, SERHL2, SERPINB8, SERPINE1, SESTD1, SETBP1, SETD6, SETX, SFMBT2, SFTPB, SFXN5, SGCD,
SGMS1, SH2D4B, SH3BGRL, SH3PXD2A, SH3RF1, SH3TC2, SHC1, SHC2, SHISA6, SHISA9, SHOX2, SHPRH, SHROOM4, SIAH3, SIGMAR1, SIRAL2, SIRPA, SKP1, SLAMF8, SLC11A2, SLC12A6, SLC16A9, SLC17A1, SLC17A4, SLC18A3,
SLC1A3, SLC22A3, SLC23A1, SLC24A1, SLC24A2, SLC24A4, SLC25A21, SLC25A34, SLC25A40, SLC25A46, SLC25A53, SLC26A4, SLC26A7, SLC28A3, SLC2A12, SLC2A2, SLC2A5, SLC30A7, SLC35A2, SLC35A5, SLC35B4, SLC35D1, SLC36A2, SLC36A3, SLC38A1,
SLC39A9, SLC41A1, SLC41A2, SLC46A1, SLC4A10, SLC5A1, SLC5A3, SLC5A9, SLC6A16, SLC71A2, SLC7A1, SLC7A11, SLC7A14, SLC7A2, SLC8A3, SLCO1B1, SLITRK1, SLITRK2, SLITRK3, SMAD2, SMAD4, SMAD5, SMARCA5, SMARCAD1, SMARCD1,
SMC6, SMCO1, SMIM19, SMPD3, SNAP29, SNAPC1, SNTB2, SNX24, SNX27, SOCS2, SOCS4, SORBS1, SOSTDC1, SOX11, SOX6, SP100, SPATA6L, SPCS3, SPEF2, SPHK2, SPHKAP, SPN, SPOP, SPOPL, SPRED1,
SPRED2, SPRING1, SPRY3, SPRY4, SPSB4, SPTB, SPTLC1, SPTLC2, SRD5A2, SRD5A3, SRF, SRGAP3, SRPK1, SRSF4, SS18L1, SSPN, SSR1, ST18, ST3GAL1, ST6GAL2, ST8SIA1, ST8SIA4, STAC, STAG2, STAM2,
STARD3NL, STAT1, STAT3, STAU1, STC1, STEAP2, STEAP4, STEEP1, STIMATE, STK17A, STK17B, STK32B, STK40, STMN1, STMP1, STOM, STRBP, STRIP1, STRN, STS, STX11, STX17, STX2, STXBP4, STXBP5,
SUN1, SUSD3, SUSD4, SUZ12, SWAP70, SYNGAP1, SYNJ1, SYNJ2BP, SYNPO2, SYT2, SYT6, SYT9, SYTL5, TAB3, TAF2, TAF5L, TAFA2, TANC2, TAOK1, TBC1D20, TBC1D22B, TBC1D23, TBC1D24, TBC1D30, TBC1D5,
TBC1D8B, TBCK, TBL1X, TC2N, TCAIM, TCF21, TENM1, TENM2, TENT4A, TENT4B, TEP1, TFAP2B, TFPI, TFR2, TGFB2, TGM5, TGOLN2, THAP1, THAP6, THSD7A, THUMPD3, TIAM1, TIAM2, TIFA, TIGAR,
TIGD6, TIMM8A, TIMMDC1, TLCD2, TLCD3A, TLL1, TLN2, TLR4, TM9SF3, TMCO1, TMEFF1, TMEM105, TMEM106A, TMEM106B, TMEM107, TMEM126B, TMEM135, TMEM139, TMEM161B, TMEM164, TMEM170B, TMEM18, TMEM182, TMEM186, TMEM196,
TMEM212, TMEM215, TMEM237, TMEM243, TMEM267, TMEM35A, TMEM35B, TMEM38B, TMEM39A, TMEM45B, TMEM50B, TMEM64, TMEM65, TMEM87B, TMEM97, TMF1, TMOD3, TMPRSS11E, TMT1A, TMTC3, TNFRSF10B, TNFSF10, TNFSF13B, TNFSF15, TNPO1,
TNRC6B, TNRC6C, TNS1, TNS3, TOB1, TOP1, TOR1AIP2, TOR1B, TP53INP1, TPM4, TPRX1, TRAF5, TRERF1, TRIAP1, TRIM10, TRIM16, TRIM16L, TRIM2, TRIM22, TRIM26, TRIM33, TRIM44, TRIM67, TRIQK, TRMT5,
TRMT6, TRMT9B, TRPA1, TRPC5, TSBP1, TSFM, TSPAN18, TSPYL6, TSSK1B, TSTD2, TTC3, TTPA, TTPAL, TUBB1, TUFT1, TUSC3, TYRO3, TYW5, UAP1, UBA6, UBASH3A, UBE2B, UBE2QL1, UBE4A, UBL3,
UBL4A, UBOX5, UBQLN3, UBR2, UBTD2, UBXN2B, UBXN7, UBXN8, UCHL5, UGDH, UGGT1, UHMK1, UHRF2, ULBP1, ULK3, UNC45B, UNC5C, UNC80, UPF2, UPK1A, UQCRB, URB1, UROD, USB1, USH2A,
USP13, USP24, USP27X, USP51, UTP23, UTP25, UTS2B, UVRAG, UVSSA, VAPA, VAX1, VCL, VGLL3, VIP, VIPR2, VOPP1, VPS13A, VPS13D, VSIG4, VSX1, VTA1, VTCN1, VWA2, VXN, WASF2,
WASF3, WASL, WDR26, WDR35, WDR48, WDR72, WIPF3, WLS, WNT3A, XIAP, XK, XKR4, XKR5, XKRY, XKRYP7, XPNPEP3, XPO4, XRCC3, YAF2, YIPF2, YIPF5, YIPF6, YLPM1, YPEL1, YPEL4,
YTHDF2, YWHAB, ZBED11, ZBED8, ZBTB20, ZBTB21, ZBTB33, ZBTB34, ZBTB38, ZBTB8A, ZBTB8B, ZC3H12B, ZC3H6, ZCCHC7, ZDBF2, ZDHHC18, ZDHHC2, ZDHHC23, ZDHHC3, ZFAND5, ZFC3H1, ZFHX3, ZFP1, ZFP3, ZFYVE16,
ZIC3, ZIC4, ZKSCAN8, ZKSCAN8P1, ZMAT2, ZMYM3, ZMYM4, ZNF10, ZNF106, ZNF117, ZNF12, ZNF140, ZNF177, ZNF197, ZNF200, ZNF202, ZNF208, ZNF215, ZNF219, ZNF234, ZNF254, ZNF275, ZNF280C, ZNF281, ZNF284,
ZNF304, ZNF33A, ZNF33B, ZNF37A, ZNF382, ZNF41, ZNF439, ZNF441, ZNF460, ZNF470, ZNF490, ZNF502, ZNF507, ZNF510, ZNF544, ZNF546, ZNF547, ZNF549, ZNF555, ZNF559-ZNF177, ZNF561, ZNF562, ZNF566, ZNF568, ZNF571,
ZNF585A, ZNF585B, ZNF608, ZNF609, ZNF618, ZNF627, ZNF641, ZNF652, ZNF655, ZNF664, ZNF671, ZNF674, ZNF695, ZNF704, ZNF707, ZNF737, ZNF746, ZNF780B, ZNF805, ZNF81, ZNF814, ZNF831, ZSCAN20, ZSCAN22, ZXDB,
ZXDC

Gene list: hsa-miR-3201
